Organism: Homo sapiens
Source: Harmonizome dataset JASPAR Predicted Human Transcription Factor Targets 2025
Set type: transcription factor
Association: target gene-transcription factor associations predicted using known transcription factor binding site motifs
Measurement: association by computational motif search

Genes (2500):
H4C15, ZNF547, PRR20E, SLC39A13-AS1, H3C7, HLA-DQB2, OR4F17, ZDHHC11, RGL4, EXOC6, GPR31, FMO4, CARD18, PCDHA4, KCNQ4, FAM90A11, FAM90A22, FAM90A7, ALPP, CYP8B1, MFAP4, SGPP2, ARL17B, LGALS3, NTMT2,
HMGCL, CRIPTO3, MSANTD3-TMEFF1, KRTAP5-11, MRPL9, GSTM2, POLR1A, OR2T34, CSF2RA, CT45A8, FAM90A24, FAM90A23, FAM90A12, HCAR1, MIS18BP1, SLC6A14, HAL, EVA1C, KRTAP2-2, UTS2R, KRTAP9-1, SULT1C4, SPINK14, SPINT4, FAM110A,
C1QTNF8, RNASE2, NPRL2, DSG4, SNAI2, ETDC, H3C13, TRIM5, ZNF532, OR56A3, ZDHHC18, RTP2, WASF2, LETMD1, G6PC2, CSRP1, FUT9, SLC39A10, LACTBL1, H2BC4, RNASE3, RPS6KA6, TREML2, SYS1, SSBP1,
SYNPO2, MLF1, SGK3, OR52R1, MAGOHB, NBR1, HLA-DRB3, IL17F, CLEC1B, ZNF35, SOFU1, TNIP2, ABCG8, KDM4E, OR2T2, TBC1D3I, PEMT, CD163L1, GIMAP4, TANK, H2AC11, NANOGP8, TINAGL1, FOXG1, ABCA6,
PTPRA, KBTBD12, ADPRHL1, ADAMTS19, ATPAF1, RXFP2, BPIFB1, CCR3, SSX4, DIDO1, LDHD, OR4K1, KLK6, CCNB3, SLC19A1, FBXO9, EGFL7, GDPD4, BUB1B-PAK6, PDE4C, SWI5, HTR4, KRTAP4-2, TRO, HRNR,
CHMP4B, SNX31, ZSCAN23, SH3GLB1, MOCS2, NDP, PODXL, STARD5, PEAK3, ELL2, ACACB, RNASE12, PHYHD1, OR7C1, VCY1B, PNKD, KRTAP2-3, OR4C16, OR4M2B, OXER1, LIPG, CPA4, DEFB127, GP9, GPHRA,
OR1S1, LIN54, GLYAT, CDK14, PRR23D2, GPR87, ACKR1, IFITM3, PPARG, LASP1, DAAM2, SLC48A1, PARP9, GJB3, LPIN1, MYT1L, NPY4R2, OR6C1, FMNL2, CORO2B, NRG1, GPX6, BPY2C, GUCY2C, DYNLRB2,
DDTL, FCGR2B, FCGR2C, ENO4, TRPC6, CYP3A43, SMC6, RBM11, MTFP1, SRSF5, PRR9, LRRC72, TNFSF13, IL25, BRCA1, ZKSCAN2, GLMN, PLCXD1, ADAM8, NCR1, UNC119, ZNF581, ZNF580, ZNF850, PCDHB7,
SULT1C3, ZNF233, OR52E8, SCYGR7, WFDC10B, GCM1, HSFX3, CMC4, CPHXL, REXO5, ABTB3, CD1C, SERPINA2, BTLA, TP53RK, LDLR, CADPS2, KRTAP4-8, DEFB128, OR8G5, H2AP, HYAL4, FBN2, SRGN, TMEM126A,
SLC10A1, FA2H, SP100, RAB9B, DEPDC1B, CDY1B, CDY2B, AMN, DNM3, GPRC6A, HES3, PLEKHG2, KRTAP9-2, OR52B4, CNGB1, FAM240C, PLA2G15, NHSL2, UGT2B15, CA8, ADRA2B, UMPS, SLC7A8, DIPK2B, NDUFB6,
EPN1, EEF1AKMT4-ECE2, CNBD1, RAB44, NAT8, COMMD3-BMI1, PXDNL, VWA1, FXR1, DMXL1, PDK4, GUCA1ANB-GUCA1A, ANKRD30B, OR4D10, DEFB107B, PHGR1, TBPL1, TNIP1, RHOD, UGT1A3, ISLR2, SNAP47, TBC1D10A, DDI2, OR13C2,
BEND5, ST6GALNAC2, SLC25A21, TAS2R4, ALG10B, SLC16A2, FYB2, HPCAL1, OR2B6, TBC1D26, RNASEH1, AMY1C, LIN7C, PTRH2, FPGT-TNNI3K, TMX4, ATAT1, B3GNT7, SNCAIP, ZNF831, RGPD1, MMP12, SLC52A3, FOXD4L5, ATP6V0B,
NFILZ, JAML, TRIM41, NHLRC1, OGN, METTL14, CTAG1A, TAF7, PAAF1, CRYGC, LOXHD1, ABCB11, LACRT, AK8, ERLN, BPIFB6, ZCCHC9, ERICH6B, SPPL2C, GCSAML, COA6, GGT5, TTBK1, CUBN, LCAT,
TMEM86B, MS4A6E, PPP1R16B, IL6, OR2T5, FAM180B, OR52J3, DNAJB4, NUTM2F, LINC02762, MYL12A, CYP19A1, MRPS31, PTPRB, MCCC1, CCNH, TMIGD3, HVCN1, ARPC4-TTLL3, FEM1C, FCRLB, SLC49A3, CAPN13, ITGB3, RNF103-CHMP3,
FAH, DEFB107A, NR1H4, SLC4A2, MAP2K4, COA1, RPL37A, RARS2, ORC3, PEX12, SCGB1D1, ITGA2, FSD2, AKR7L, OR9G4, GFRA3, MRGPRX4, CHMP7, SULT1A2, MTOR, SNRPN, RBP4, MRTFB, B3GNT6, MARK4,
YIF1B, ZNF260, CHMP2A, MRPL54, CST9, TIE1, POLG2, NT5C1B-RDH14, PARD3B, DDX5, RARB, TEDDM1, ALPK2, LENG1, ENY2, BCKDHA, OR11H6, MAP1B, CD109, RPS5, E2F7, HOXA7, CD200R1, NXPE3, DPM2,
OR10W1, MUC13, OR11H12, SLC22A9, ZFP1, BPNT1, EFR3A, ZNF837, KIR3DL2, SNRPF, KIR2DL3, SULT1A1, NFIB, ZNF197, MCUB, PTCRA, CA14, PTGDR2, RNF19A, GEMIN4, APBA3, LIPN, KRTAP10-11, ARPC2, IL9,
RPL36, CCL14, PRR5-ARHGAP8, SMTNL2, ACBD5, PHAF1, OR4F29, OR4F21, OR4F16, MAPKAPK5, SLC38A1, SGO2, INPP5D, TMEM63B, MYRIP, KRT81, CT45A7, OR11H1, SLC16A5, CPNE4, KLK2, PALD1, CHMP1A, SPATA33, GNPDA1,
SCRG1, FAM81B, SLC2A12, CYP4F3, SRSF12, CNRIP1, LCN9, OBSCN, SPIN4, SPC25, GALK1, OR7A5, CD81, FHIP2A, PDZRN4, DYRK2, IL22RA1, SLC51A, ZDHHC19, TNFRSF4, GPR34, GOLGA1, OR52L1, PITX3, CEP63,
OCA2, TMEM129, GTPBP2, MAD2L1BP, UBAP2L, OPLAH, OR13C9, CNTD1, COA3, MYNN, CPO, TBC1D1, AGAP5, RIPOR2, ICAM3, TRIM22, SLC25A37, SAA2, DDI1, DCAF6, CLCF1, PPM1A, HLA-DQA1, WDR38, KMO,
MS4A14, ALPG, TF, TKTL2, CRCT1, SLC9A2, BAG4, LSM1, FAM186B, HSFX4, SLC17A1, DYNC2LI1, STRADB, ARHGAP23, PALLD, PRPH2, RAB40A, B4GALT6, ZNF671, SH3GL3, MS4A12, KLHL24, OR4P4, PCYT1B, RASL10B,
MISP3, DUSP28, CPNE6, TMEM94, FAM90A16, FAM90A9, FAM90A20, FAM90A5, FAM90A13, FAM90A8, FAM90A18, FAM90A14, FAM90A3, FAM90A17, HPS3, MEA1, C1R, MPDU1, IL17RC, LPGAT1, MRPS34, KRT38, UBQLN4, ACAP1, PRSS58,
NCDN, BEX2, CARD14, LIM2, NDUFB3, HYCC2, KCTD17, PLAAT3, TRIM35, PTK2B, SH2B3, GJA10, SERPINA4, SERPINA5, C2CD4D, ZNF546, EPCIP, MTIF3, MOCOS, CA4, FAM9B, PGCKA1, IFITM10, STING1, ERVV-1,
EDAR, FAM53A, C8B, IGF1, UGT1A8, H2AL3, LBHD1, ZNF689, IL20, STAM, CD28, UGT1A10, MICAL2, PRKAA2, PTPRK, PLPP3, DERL3, NABP2, NGEF, TAB2, H2AC19, ROPN1L, PNLIPRP2, SLF1, TRIT1,
GABPB1, ARTN, PIK3R6, NOTCH4, CD47, NPS, OBP2B, GNAI1, TMEM216, TRHDE, INO80E, MYO1E, PPIAL4E, FASTKD1, POC1A, AKAP7, PHAX, FSD1, SLC36A2, PROSER2, PNLIPRP3, SLC38A11, FAM90A15, SNTB2, RGS19,
OPRL1, HOXC12, PRKCG, SPRTN, SPATA31C2, VWDE, KPTN, MLIP, HBZ, PCDHB16, PCDHB5, FLYWCH1, LRFN2, GOT1L1, KLF11, TIAM2, LAG3, LCE2B, PCDHGA10, CHRDL2, HEXA, FOXO3B, SH2D2A, SPMIP8, TMEM144,
CPNE5, BMP4, SLC13A1, ZNF407, PEX5L, OR8A1, MRAP, TUBB4A, TLN2, TFIP11, SCYGR5, KCNE1, BGN, TMC1, SLC30A9, TEX47, SPATA31F1, CEACAM21, GPR160, RAMP1, CNTNAP3, CNPPD1, MASP2, C1QTNF5, ASCL3,
VPS53, USP32, URB2, CHRFAM7A, TBC1D3G, DUT-AS1, GPATCH2, TNIP3, FRRS1, RAB17, NEMP2, SDHAF1, SMIM42, OLIG2, BCR, CDK2, MT1X, GNL3, ASCL4, RPL23, OR52E6, COPB2, RPL37, RNF222, ST6GAL1,
SLC7A5, HSD17B1, NEIL3, BBS10, LCN10, RNF7, TDRKH, SAXO6, TAS2R40, ARHGEF18, SOCS4, ADGRE1, DMRTC1, BBOX1, FBLN2, TRIM44, MRPL36, AKR7A3, DENND10, CNTNAP3B, ZNF683, NOMO1, SPINK8, HOXA10, HOXA10-HOXA9,
NCOA4, COMMD3, KIAA0825, GPAT2, SAMD8, COPZ2, AGR3, REXO2, CSPP1, IL15, NANOG, CACNG1, KIF13A, ETFA, FRK, GPR15, KRTAP3-1, PROKR1, SGPP1, INTS9, DEFB134, SLC22A13, MAGED4, BFSP1, DSTN,
BPIFB2, GPBAR1, MAP4K5, SCOC, OR52N2, TMEM208, GRK6, KIF5C, NTM, WDR87, NTMT1, NYAP2, REEP3, POU5F1B, RPS19BP1, MYBPC3, ADAM22, CD79A, ACYP1, ABCG4, OR2B11, CDK15, LHCGR, MRPL58, AFAP1L1,
PATJ, HPGDS, TEKTIP1, OCIAD1, DCBLD1, PTPRN, OR6Y1, ACTRT3, SEPTIN8, HS3ST4, CHMP2B, PGAM4, TGM4, POLR3C, DRP2, HMGN3, THUMPD1, HECA, PPP2CB, VDAC2, TIGD1, EIF4E2, PYHIN1, CCR2, PNLDC1,
SLIT3, THUMPD3, UBXN10, DHX38, IGFBP2, NAT10, HIBCH, ARHGAP11A, NFKBIA, S1PR1, CYP17A1, MOGAT2, HYAL2, SEC16B, RAG2, BCL2A1, TNFAIP3, ARHGEF28, ZNF16, SCUBE3, RFESD, CYP2C9, SCLT1, MGAT5, FDX2,
TRMT61B, PATE2, CDK8, CAMSAP2, PXT1, BHLHE22, OR6B3, PTPRQ, SNED1, ZNF772, TBC1D24, OR1C1, LRRTM3, ZNF717, ZNF174, ZSCAN32, PTPN2, POLR2C, SERPINA1, FUT8, EIF5AL1, RPP30, NDUFAF2, APLP2, CASP5,
DEFB119, BRAT1, IFNA13, SPOCK1, USO1, SKAP2, GLB1L2, SUCO, SYVN1, RABGAP1L, HHIPL2, GCSAM, ODAD2, CBY3, CSF2, KRT33A, VCL, LRCH1, SERPING1, UBE2D1, ICE2, GABRD, TMEM233, BRINP2, ZNF816-ZNF321P,
ZNF816, FAM240B, MXD1, LY86, PIGW, AMELX, WASH8P, ZNF66, CRHR1, OR2Z1, CCDC121, KRTAP12-1, ZAP70, ZNF223, IRF1, SLC44A2, ATP1B1, GPANK1, SCML2, RSPH4A, PRKCSH, KRTAP20-1, XIRP2, NSG1, LCN15,
COA4, SMTNL1, ATP1B3, FOXD4L3, ZSCAN22, FMR1, ASCC3, RPRD2, STARD4, RTN4R, PMS1, FCGR1A, FCER1A, KNDC1, MRPL13, CMTR1, PANX1, NIPAL3, SP6, PRKACB, POPDC2, PRAMEF1, TTC39A, VPS28, SUPT20H,
PNLIP, DEFB125, CGB5, TIMD4, MFSD6, ASB14, OR2A2, ZNF560, RNPEP, CAMK2A, PTPN1, TRIM26, F9, KRT77, LCE3D, AMY1B, POTEF, POLGARF, IFT88, HLA-DQA2, PRAMEF2, SEPHS1, CTSS, ADORA1, ABCA4,
HMGXB3, TRPV1, RAB43, NOXRED1, POU6F1, FOLR3, ZNF749, NR1D1, FABP3, XNDC1N, B4GAT1, ANKRD40CL, METAP1, ACTL9, CLUL1, PHYHIP, CDC50B, NOX4, MINDY3, VEGFA, GGTLC2, CHCHD3, GOLGA8M, AADAC, NTRK1,
TFRC, KCNH1, EYS, DNAJC3, CDH18, SLC60A1, GTF3C4, EPGN, MALL, BUB1, GLT6D1, FAM24A, SEMA6D, SHISA4, MUC12, MGST3, PROC, GABPB2, CDC42SE1, PPP1R9B, CPED1, SINHCAF, NFU1, FDCSP, SLC38A3,
STATH, UNC13D, LOXL3, RPUSD4, SIRAL1, MSRB1, NFYC, SPATS2, EIF2AK4, FBXL15, CTSO, NOPCHAP1, PPIL2, TACC1, SYT12, INPP1, CDC20B, IL4, ENSA, RBFOX2, RNF146, PGBD1, ERP29, RSKR, LPAR3,
OR4C46, OR8B4, ACSL5, SCT, EFCAB12, OR5J2, GPR155, TM4SF1, TRIM77, POLR2H, MUC6, DDX18, UBA3, BLNK, DCAF17, PRPSAP2, PLAAT4, SPNS1, FOXD4L4, CCDC73, PLA2G12B, AGPAT4, COCH, EXOC8, DCTN4,
UBR2, JTB, KCNE4, KRTAP12-3, CHD1L, TTF1, RRP7A, BAALC, ARMCX5, MAP7D1, A3GALT2, HDGF, TP53BP1, EYA4, OR4F15, ZBTB1, FUBP1, GIPC2, ZNF883, ZMYND10, RNF39, USPL1, DAAM1, GNAL, WFDC9,
NUP54, DACT2, STAT2, S100A5, KRTAP10-4, IL38, CCL15, TMEM106A, PDLIM4, SFI1, HMGCR, CD53, GOLT1A, SPATA25, MRGPRD, TRAM1L1, MRAP2, KRTAP4-11, BSX, SPMIP2, A2M, MAPK7, THBS2, SLC7A11, CYP2E1,
TSFM, COLGALT1, EPHA4, HOXD9, SDSL, OR51T1, HECTD2, SLC5A9, TGFBR2, ZNF142, NPIPA8, ZNF14, RNF215, CLTRN, PCDHA7, PKLR, FAM78B, ATP6AP2, KDM4F, GCGR, RPS6KA2, MROH7, LGR6, RHOH, UGT2B17,
CXCL8, MSANTD1, KCNK18, PRM2, IFNA1, SOAT1, DCLRE1B, GANC, CNGB3, LCE4A, SMIM30, SUCLG1, OR4N2, MAP4K2, TMEM151A, FGA, CH25H, DEFB115, C1QC, FRMD7, HLA-F, SHF, NCOA3, COQ2, H2BC12L,
EPAS1, FAM237A, SPX, ZNF582, ZFPM2, TPSD1, OR52A1, HELT, ATP10B, EIF4EBP1, RBL1, PLEKHG7, RTCA, GKN1, PRND, ARHGAP45, HES7, EDNRB, BCAP29, ZNF699, SLC22A25, OR1F1, CACNA1F, SLC50A1, ARHGAP36,
IL36G, IGFBP5, DUSP13B, DUSP12, COL5A1, MINDY4B, IMPG2, PHPT1, CARD6, DNAJC10, KRTAP4-3, PIGR, MTRES1, VSIG8, EML6, ARL6, GFPT2, SPOPL, GTF3C6, MRGPRG, NOA1, MRPL50, POLR2B, NUP42, RTN4RL2,
NSG2, BMS1, TICAM1, LRRC25, ZNF552, R3HCC1, ZNF674, SPATA31A1, SPATA31A7, SPATA31A5, SPATA31A6, UBE2NL, ZNF527, DLEC1, SLC25A2, FAM135A, MROH2A, PPFIA1, DYNLT5, TMEM92, ERI1, GSTT2B, CLEC12B, TMEM213, SDR9C7,
UMOD, SP5, SUPT20HL1, C1GALT1C1, TOX3, ENDOV, PRDX2, PDE1A, FOXS1, DPEP2, TTYH1, CCR6, TAS2R60, CDY1, CDY2A, TMEM165, KCNJ5, DEFB135, PPAN-P2RY11, KRTAP5-1, FN3K, ABCC11, ANKDD1B, ADPRH, PRKAR1A,
CREG2, NUBP2, WDR19, RFX4, RAVER2, MLNR, PCDHA6, HEPACAM2, MMP1, IL18, ADSS2, RHBG, KIAA1614, TMEM38B, CCDC30, CSP2, FBLN1, TSSK1B, RBM12B, GRAMD1B, TCF21, CAMK2B, KCNIP1, PSMC3IP, CFHR5,
PCDHA12, USP9X, PMEL, LAMA5, LY75-CD302, PTCD3, UGT2A1, ANAPC16, CDKN2C, MST1R, OSBPL3, CXCL6, HSPA1B, KRTAP5-2, SNX30, ZNF514, AKNA, SSB, AKR1C4, DPH2, SLC9B2, EML2, SLC20A1, TMEM115, DFFB,
RBP1, OR1L4, KRI1, STRA8, ZNF93, SNX12, AGMO, UXT, RNLS, FKBP11, KRTAP16-1, INSYN2B, KRTAP1-3, MTA2, ATXN1L, LCE1E, GBP5, WDR46, RWDD4, PSG8, DRC1, HIF3A, SH3TC1, LTN1, KCNT1,
GNB3, KRABD2, CLCA4, NAA11, IQCF5, MYO18A, SNCG, UBAP1L, THOC5, DCTN3, GFER, ZNF418, CCDC27, VGLL1, PRKCH, RCAN1, LAMB4, OR6J1, KCNJ15, PHOSPHO1, OR4D5, CMTM5, WDR13, MFNG, KRTAP11-1,
PGAP1, BMX, SLC29A4, ATP1B2, ZEB2, SAMD9, TBX20, GUCY1B1, NAP1L1, PCARE, SMIM38, MED24, ZPR1, LARP7, CNEP1R1, ZBED2, OPN1MW3, FRMD6, BLOC1S1, KRTAP24-1, ENTHD1, SPMIP3, IGSF23, CLEC3A, AP5M1,
DNAAF2, METTL6, HSPA14, MSANTD7, IFNA21, CEL, SS18, NOXO1, SBDS, PPIH, IZUMO3, TYK2, KRTAP21-1, RESP18, UPK3BL1, RPS21-DT, HMOX1, SLCO1B1, OR4A47, MED11, OR6T1, CLDN24, CCR5AS, OR2T3, SEC61G,
NALCN, NUDCD1, KRT28, OR10AD1, TRIM13, MCM5, OR6C68, DCAF12L2, ZNF160, LYVE1, HCN3, IFTAP, DDX53, MRPL55, PAX7, PRICKLE1, ARHGEF35, CLCN4, TIMM17A, ZNF491, KIF2C, MAGED2, CHAMP1, TFAP2D, VWA2,
IL18BP, DPYSL5, TMEM207, OR2S2, TMC4, ZNF98, COX10, UQCC3, KRT24, OR1E1, SEMA3C, HMBS, EIF3M, ZNF512B, IKBKG, CALCRL, PRR23B, SPDYE6, CHEK1, EXOSC5, OR6C6, IL12RB2, GPD1L, GOLGB1, FOXB2,
RASAL2, BBS5, CCDC177, TMEM223, GFRAL, LAMA4, MCMDC2, LRRC18, CD7, STAU1, FUT6, CAMK1G, TES, PDZD4, DDX60, OR4A5, CAPN11, CCDC34, ING3, PCMTD1, RGS4, SACK1A, HLA-DRB5, OR5A1, TAC1,
MAGEB18, HERC3, PYURF, PIGY, RAB38, PFDN4, GPRIN2, PIGU, ACD, SPRR1A, SPATS2L, NIPAL2, VCF1, CLEC10A, CNN1, ANKRD33B, LEO1, OSGIN1, TAF7L, GOLGA6L9, AK9, CPAMD8, TRPC1, KLHL8, CRYBB1,
RTRAF, SMLR1, CTDP1, FETUB, OR5AN1, SIGLEC10, ERBB2, C1GALT1C1L, IGF2BP1, RBAK-RBAKDN, OR1L6, DCAF12L1, CABCOCO1, CRB1, GPER1, HLA-G, ADAMTSL4-AS2, H2BW2, TMED5, CCL13, CDK18, OR52M1, PDPN, MUC3B, GPRIN1,
GC, ATG14, SLC25A16, MYO7B, ANKRD60, SRSF1, KIR2DS2, TRPV6, SPANXA2, CATSPER3, AVPR2, PTX3, BOK, GFRA1, SPTY2D1, INO80, SGSM3, ARMH1, PUM2, PPOX, OR2Y1, ABHD12B, ELANE, CFH, GALNS,
P2RY12, KRTAP21-3, PTK7, GDI1, UQCRB, GIMAP7, LY6G6F, LPL, TECRL, PRKAG2, DNAH1, SLIT2, FAM47E-STBD1, PHF12, VAMP3, SERPINA12, ZFYVE16, ZNF616, ARHGAP18, MYO1F, ALKBH3, GXYLT1, OAZ3, RAB22A, KIT,
CCL17, BCAS3, OR5F1, AGO1, HLA-DMB, LRRC30, PYGB, MYH10, DTX3, CCDC144A, ZNF606-AS1, SYNDIG1, GFRA2, NKX2-2, OR13J1, TMPRSS11E, AP4E1, POLR2F, BTBD10, KLRF1, CCDC47, LARGE2, OR5T3, TAX1BP1, RAB33B,
CLIP1, KRTAP4-9, LOC100996750, CCT8L2, PTER, ST20-MTHFS, SLC7A14, SASH3, RANBP6, KLF7, FAM13B, ATM, PARS2, PTP4A2, LGALS3BP, RGS22, MRPL30, FSIP2, PLB1, ADH7, KLF6, MBOAT1, IP6K3, GJE1, IL21,
HORMAD1, ZFX, STOML2, ACOT4, CPA5, GSDMB, ZWILCH, EIF3C, DYNLT2B, CLEC16A, UBE2E2, PLA2G10, KRTAP9-7, SFXN4, ENAM, KRTAP20-4, GK3, IGFL4, NEDD9, CSF1, CCN5, ABCB5, PINX1, SLAMF8, RPS9,
SEC13, MT1B, JPH2, PTPRZ1, BMP10, RNF44, SUMO4, MYO1A, LGI3, MT2A, BIRC5, CNOT12, OR10P1, STC2, INSIG1, SETD1B, RPL10A, PITPNM3, PLA2G5, CATSPERT, FRG2C, CHST7, NHSL3, GIMAP8, IFNE,
TCF23, RETNLB, SLC25A4, SRD5A1, NSUN2, KLKB1, KRTAP9-6, KRTAP9-3, PGPEP1, MAGEF1, IFNA6, CARS1, TRRAP, LTBP3, SELENOS, CPB1, ZNF428, CCDC185, ZNF225, PTCD2, FZD7, KIF20A, SLC12A7, MMP24, CCDC187,
TMEM186, TRIM49B, TRIM49C, RBM14-RBM4, GJD3, DRD5, GALNT15, MSMP, IL9R, ZDHHC4, OR8D2, RIMBP2, BMPR1A, GKAP1, ISG20, TMPPE, GLB1, SPATA31A3, PLPPR1, PSMD13, SIRT3, TTC5, FILIP1, VPS39, KPLCE,
EXOSC4, SARS2, TMEM255B, DAB2, F5, RELCH, TMEM161B, TNFSF11, CCNYL1B, GPRC5D, SLC6A20, CCDC179, CRISP1, MRGPRX3, ADSS1, ZNF707, TRMT2B, OR51F1, ASCL5, DNAAF10, CAV3, ANKRD53, CLEC6A, KLB, DSCAM,
COBLL1, VAT1L, OR8B8, ZNF517, CA9, HSFY2, AHR, HDGFL2, KRTAP6-3, MYO15B, EBLN2, OR52I1, PVRIG, ZNF391, SLC35G4, NEURL1B, SERPINB5, DMRT1, SEC63, OR9A4, CCDC25, OR1M1, GPX5, KRTAP9-4, MITF,
OR51I2, CSNK2A3, LOXL2, EXOC7, FASTKD5, MRPL15, MMAB, CXCL9, GH2, GYPC, CHADL, CD74, TMEM17, CTAGE8, PPIA, RAB13, PIM2, CSTF2T, TARS1, ZSCAN10, ZNF570, RBM33-DT, EFNA3, SCN8A, MAP3K6,
ARHGAP9, IRF6, ARK2C, LCE2C, RHAG, ADH1B, CD1E, PABPC4L, CDC6, KRT37, TFAP2C, B3GALNT2, OR4D1, OR1Q1, CD160, FRMPD1, CCNL2, RCVRN, KCNV1, IRF2-DT, MS4A18, DDX50, SAMD15, MYBPH, DOK1,
CPSF4, HEATR1, GGCT, PGAP3, CDC42SE2, SMIM7, GNMT, SUDS3, CLEC4E, SRRM3, IRAK3, IL33R, IL18R1, PCM1, UBE2Z, REC114, SRSF8, ATP2B4, PDE6A, KDM4C, NMUR2, CTSE, RPS12, COL28A1, PPARD,
CYSLTR1, SSR2, TMPRSS11A, ASB16, USP51, SERINC5, BOD1L2, MMP7, THBS1, MUC1, MS4A4E, TFPI2, TRIM49, ZNF774, NTNG2, ACE2, CES2, CIAO2B, PSD3, AP2A2, LIN7A, TRIM48, SOX6, ATP6V1F, CALML6,
ATG13, OR9Q1, ARFGEF1, CCDC88B, OR2G2, FCGR2A, FAM81A, PRAME, NDC1, ASB15, KRTAP9-9, MYH15, MYH13, CDRT15L2, ANAPC10, TBX19, MKKS, STRIT1, TEKTL1, DENND4B, XPR1, IGBP1, SLC39A2, ATP1A2, SUN5,
SYN2, RAD52, ERC1, CD36, ANKRD20A1, P3H1, TLE1, CHI3L2, CFB, MGAT4C, PTGFR, SETD5, KCNH8, MED13, BOD1L1, MEN1, POLK, CYB561D2, LIX1, PARM1, ABCC10, ALDH1L2, NPIPA2, PABIR3, LGALS12,
ZNRF4, SMIM5, SEMA5A, COX5B, GLRX5, EDN3, OR13C8, NCOA6, CST5, CDX1, MS4A4A, USP48, NOMO3, KLHL40, MMS22L, COQ4, AGL, PTRH1, ZNF510, BRIP1, TTC16, MUL1, SLC35F4, PLAG1, RBM20,
RAB1B, SPMIP6, ZNF367, KRT7, UTY, OSGEP, IGFALS, ARFGEF3, LY6L, KRT36, RPLP0, PITRM1, TGFBI, MBD3L4, GLRA1, S100A4, S100A3, SIX3, BDP1, ST3GAL5, JMJD1C, GRIK4, GSTZ1, POMT2, GIMAP6,
CHAF1A, TTLL11, TBC1D3, TBC1D3B, CHCHD5, AKR1A1, HS1BP3, ZNF454, COL7A1, LINGO2, ZNF710, LPIN2, TBP, SSRP1, VAMP5, INMT, COX7A1, SRFBP1, PTP4A1, ADD1, ADCY1, NR1H3, SYNE2, PDHA1, SLC39A8,
ZNF592, NICN1, TRUB1, UNC50, COA5, ZNF501, FOXR1, TSC2, IRAG1, ATF6B, TRIM43B, SPATA46, GRXCR1, AKR1C1, TMEM128, TRIM31, MLKL, OR7G1, STX7, ZNF354A, BCL9, HLA-DOB, IYD, CCDC170, GPR45,
MYF6, ARHGEF7, SMIM26, ADRB1, MYL12B, VPS25, ADAMTS10, FIGNL1, UNC80, CEP70, IL1R1, ZNF765, CD79B, CFAP61, FRMPD4, NDUFA13, OR2T11, TUFM, SH2B1, SLC35G1, SDR39U1, FADS6, AGAP9, CD300C, ZNF280A,
LYZL1, OR5M10, UGT2A3, UNK, RPE65, SEC23B, CEP192, ABCA8, ACSL1, CDC42EP4, ARGFX, USP4, SNRNP48, MAFK, CNGA2, ANKRD2, EHHADH, CLCA2, ZNF274, OLR1, CEP250, GDF5, BPHL, HSFX1, DNAJC12,
EEIG2, RSPH14, SYTL4, ZNF572, GATD3, ATF4, MCM10, SLCO1A2, RIPPLY1, AKAP14, FAM181A, KRT13, FCRL3, SMCP, ZIC3, ILF3, RBM47, PSMD9, RGS18, PPIG, ZNF140, TEX13D, ZNF770, RAB40AL, SLCO3A1,
MGARP, OSBPL10, RDH12, CIART, KLHL25, CALR, WDR77, ZNF217, CHML, MMP14, MICALL1, SRRM5, TMEM269, CD164, UBE2B, CDKL3, VPS18, RPUSD1, CHTF18, HSD17B2, TMT1B, PRAMEF12, SCYL2, VPS37A, NRM,
CEP85L, ALG2, PLCL2, GPR174, TRIM14, OR8I2, PADI4, SCFD2, ELSPBP1, RAB28, OARD1, NFE2L1, MAGEB1, YME1L1, B4GALT3, FLACC1, STK35, OGDHL, HOXC9, PM20D1, ETS1, TCAIM, MRI1, PRDM13, WRAP53,
CAPN8, SWSAP1, NELL2, CEP112, HNRNPUL1, CRTAP, ANKRD66, SOX10, AKT1S1, TMEM244, WFDC6, OMD, STXBP1, MTMR1, ARL6IP4, NANOS3, KAT7, LRIF1, DEFB108B, POLR2I, LOC112694756, RTL1, PGBD2, IFIT5, CCDC17,
TSPAN4, PPIAL4H, CASP8, ZNF251, SERPINB3, SERPINB4, TSPAN6, NECTIN4, RSL24D1, VTCN1, DDX59, ABCA9, ABHD13, NRN1L, AGAP3, CTNNA2, CCDC80, GP2, ADPRS, NUP155, ITIH6, ADRM1, RANGRF, DTX3L, PCDHGC3,
TMED9, ERO1A, HMBOX1, MS4A7, PRKG2, PAM16, NUTM2G, SLAIN2, TERF2, TEAD3, TRIM10, SESN3, STX18, HGFAC, OR52N5, PLPPR3, ZKSCAN7, LEPROT, STX11, CCRL2, PRAMEF7, HPN, DLGAP3, CNGA3, LMNB2,
CES5A, CA10, PCDHB9, ELOVL7, SLFN12L, SCYGR2, CMTM6, RNF40, BRDT, SEC14L2, OR7E24, OR7D4, AARSD1, ATF6, SLC5A1, SLC10A4, IP6K2, VTN, COPG1, PARVB, CNTRL, ZNF385A, ASRGL1, GPR33, CDRT15,
OSBP2, MON1A, AMIGO1, PCK2, TMPO, MMP2, IARS2, PPP1CC, RHOQ, ATRAID, TTC9, RDH16, RNF183, ACOX3, UGT1A9, CIBAR2, CPXM2, RPL31, EBF3, SERPINA3, SIRPD, LGALS9, ZNF331, SLC16A4, ALDH18A1,
NCAM2, TMEM42, MAD2L1, ELMOD1, SLC11A1, MTBP, FPR3, ZP4, LRRC39, DTD1, IMP4, DAGLA, TMEM108, MLXIP, PCDHB6, TTYH2, RPS23, UBL5, FBXL12, CYP11B2, VNN1, BTBD16, LCE3E, CORIN, CACNB1,
TNFRSF10D, CEBPZOS, SLC5A2, BTRC, RSPH10B2, KIF23, SPRY1, PHKG2, HIRIP3, ERCC8, LGALS13, ZNF135, SIPA1L3, NSFL1C, TLCD4-RWDD3, SLC9A9, OR1B1, PTPRT, RIGI, ZNF611, FAM124B, ACBD3, AUH, ANKK1, ECM1,
GNAT1, SMAP2, ITGB1BP2, GALNT14, NME5, CAVIN4, NDUFB10, MASTL, POLA2, FAM174B, PLS3, MRPS10, MAGEA6, NDRG4, GPR157, CST1, CYSTM1, YLPM1, GDF2, RAB31, COX7A2L, ELAC2, PINK1, GPN1, LAMP2,
PSMB8, OC90, DEFB1, UTP14A, HDLBP, FBXO28, COL27A1, RAB5C, DPH5, PLK4, PRSS21, FOXD4L1, CHRNA2, RPL32, H4C7, CLEC4D, ZNF347, BLK, LITAF, COL9A1, CYP1A1, TM6SF1, OR1S2, CD200R1L, ZNF528,
IMPDH2, KRTAP4-5, FLT1, ACVR1B, IFT70A, IFT70B, TSHB, GAL3ST3, CCL3, CCR7, MAFF, PDS5A, OR2A1, CYP27A1, IGSF10, SLC16A3, KBTBD4, CPLANE1, COMP, TMEM225, CYP2C8, PATL2, B2M, PHKA1, ZBTB9,
ECI1, EIF4EBP2, JARID2, CEMIP2, YJU2B, IL24, CDC25C, RPTOR, PARP11, ABCD3, PNMA1, AVPR1A, NUDT18, CAMKK1, SOX17, PLGLB2, KICS2, APEX2, HOXD4, PYDC5, CD38, ADAMTS14, PRDX1, FAM47A, EIF4A3,
ECRG4, OR2T7, TAB3, TAF3, SPATA31H1, SSH1, PHLDB3, AMY1A, HOXD1, OTX1, DRC7, ZDHHC22, A2ML1, GUCA2B, KRT222, SEC22A, PLXNA4, ANAPC7, KEAP1, NPHP1, RBMX2, CRNKL1, KIF1C-AS1, CWC27, SPINK13,
PHLDB1, COPS3, TMEM151B, IFNGR1, MAPRE2, TFAM, ARR3, TMEM132E, CYP27B1, PRKCI, CREB3L1, TBCEL, LINC02854, TJAP1, OR51B2, SPRY3, DAXX, MEGF6, ASB18, DPPA4, MKNK2, CYP21A2, GPD1, EVI5, RLN3,
ZNF516, LHX1, GLOD5, TRIM43, SLC10A6, IFIT2, OR10AC1, SCGB1D2, ZSCAN5A, GBA3, TYROBP, SLC7A9, STUB1, KLF5, H2AC6, PLEKHF2, PENK, OLFM4, PDPK1, SLX9, SLC7A6OS, PRMT7, CCNC, ZNF17, SMPD2

Set: NR3C2
nuclear receptor subfamily 3, group C, member 2. This gene encodes the mineralocorticoid receptor, which mediates aldosterone actions on salt and water balance within restricted target cells. The protein functions as a ligand-dependent transcription factor that binds to mineralocorticoid response elements in order to transactivate target genes. Mutations in this gene cause autosomal dominant pseudohypoaldosteronism type I, a disorder characterized by urinary salt wasting. Defects in this gene are also associated with early onset hypertension with severe exacerbation in pregnancy. Alternative splicing results in multiple transcript variants. [provided by RefSeq, Oct 2009] (NCBI Entrez Gene Database, 4306)
Link: https://ncbi.nlm.nih.gov/gene/4306
